# DEVELOPMENTAL DELAY WITH DYSMORPHIC FACIES AND DENTAL ANOMALIES

Organism: Rattus norvegicus
Source: Rat Genome Database disease ontology annotations
Evidence codes: ISO sequence orthology

A disease characterized by generally mild global developmental delay with variably impaired intellectual development, walking by 2 to 3 years, and slow language acquisition.

Genes annotated directly (1):
- Satb1 (SATB homeobox 1): ISO from OMIM; ISO from ClinVar PMID:25741868

Identifier: DOID:9000289
Synonyms: DEFDA
Parent terms: is a Facies; is a Developmental Disabilities; is a Tooth Abnormalities
